Relations of Homo sapiens DHX30 in MSigDB transcription factor motif sets, through Pathway Commons

DHX30 has its expression controlled by DBP; ELK1; FOXA1; FOXN1; FOXO4; LEF1; MIF; MYB; PITX2; RFX1; SPI1; TP53; VDR; ZBTB18; ZIC1; ZIC2; ZIC3.